# Lawsone

Organism: Homo sapiens
Source: DSigDB
Evidence: PubChem bioassay activity

Targets (3):
- ALDH1A1 (aldehyde dehydrogenase 1 family member A1): Potency 15.8489 uM
- USP1 (ubiquitin specific peptidase 1): Potency 50.1187 uM
- VDR (vitamin D receptor): Potency 8.9125 uM; Potency 17.7828 uM
